adult walking behavior
Drosophila melanogaster, Gene Ontology annotations

The behavior of an adult relating to the progression of that organism along the ground by the process of lifting and setting down each leg.

Identifier: GO:0007628
Synonyms: adult walking behaviour
Parent terms: is a adult locomotory behavior; is a walking behavior
Aspect: biological process
Evidence codes: IDA direct assay; IMP mutant phenotype; NAS non-traceable author statement; TAS traceable author statement

Genes annotated directly (14):
- btv (beethoven): involved in, IMP PMID:9405700
- CASK (CASK): involved in, IMP PMID:8617233
- ebo (ellipsoid body open): involved in, TAS PMID:7965387
- ey (eyeless): involved in, IMP PMID:11153010
- hiw (highwire): involved in, NAS PMID:12490252
- iav (inactive): involved in, IMP PMID:26028119
- mbm (mushroom body miniature): involved in, IMP PMID:10454382; IDA PMID:19145515
- nan (nanchung): acts upstream of, IMP PMID:26028119
- Nlg2 (Neuroligin 2): involved in, IMP PMID:23792025
- oc (ocelliless): involved in, TAS PMID:12490252
- sim (single-minded): involved in, IMP PMID:12221007; TAS PMID:12490252
- tay (tay bridge): involved in, IMP PMID:18446784
- Tk (Tachykinin): involved in, IMP PMID:16289899; IMP PMID:20543124
- Trpgamma (Transient receptor potential cation channel gamma): involved in, IMP PMID:26028119
